# PAX9 (paired box 9)

Organism: Homo sapiens
Source: ChEA3 tissue library, colon
Content: genes co-expressed with the factor in samples of this tissue

Co-expressed genes (300):
CBX2, PPAT, DDX21, XPO5, RRP1B, RRM1, CDK2, TRAP1, CDCA4, MCIDAS, CCT2, WDR3, IPO5, PHKA1, SLBP, EXO1, RAN, CCNF, KDM1A, EPOP, WDCP, GINS1, ABCE1, ZNF670, MCM2,
DEPDC1B, MSH2, ORC1, LDHB, ARHGAP11A, SUPT16H, IPO7, CBFB, MAD2L1, CDC7, DHX9, NUP160, SAPCD2, NCAPD3, CCT4, BIRC5, C4orf46, PGAM5, CCT6A, CDK1, NCAPG, RFWD3, PAK6, WDR43, ATP6V1E2,
PRPF4, NOC3L, POLR1B, ILF2, SERBP1, CSNK2A1, TFDP1, RACGAP1, GMPS, EARS2, PBK, DNAJC9, CDC25A, FOXD4, KIF2C, LRRC58, SLC39A6, SET, DTL, CCNB1, PA2G4, ZNF146, PCGF6, RUMY4, UBFD1,
PRC1, WNT10B, MTHFD2, RSL1D1, CENPA, AHCTF1, SCML2, DBIL5P, BUB1, RFC3, CCT3, CENPF, ERCC6L, UHRF1, CKAP2, DDX31, TOPBP1, KPNA2, FOXK2, PAICS, PARP1, GEMIN5, NAA15, CDCA2, ZNF367,
UTP18, BUB1B, IMPDH2, PRMT5, CAD, NCAPG2, ABCF2, TPX2, MCM3, NUSAP1, EIF2S1, TOMM20, RCC1, TYW3, CCT7, PRDX1, KIF11, KIF23, HOXC13, XPO1, GLO1, SASS6, NOP14, NEMP1, TMPO,
NUDT5, MCM10, CCT8, DLGAP5, NIFK, WDR5, MAK16, PFKM, MCM6, CBX8, TAF5, MZT1, MCTS2, SSRP1, DHX37, GTPBP4, NAA50, MCMBP, NOP2, WDHD1, BLM, NUP98, GTSE1, SOCS7, MCM4,
TRIM37, PLK4, NUP93, BMI1, ZNF286A, SRSF1, FAM241B, TTC27, RPA1, RPL22L1, AADAT, CSE1L, RP11-155G14.5, CDCA5, POMGNT2, ZFP1, WDR75, CKAP2L, SMIM13, GTF3C4, NME1, TSR1, NCAPD2, RPF2, ASIC1,
CDC6, CKAP5, XPOT, DDIAS, POLE3, ENTR1, METAP2, TTF1, QSOX2, POLR3H, HNRNPR, NPM3, GEMIN4, NEIL3, SHCBP1, CCNB3, ETF1, DCLRE1A, GTF2H3, SMIM45, SKA3, TP73, LMNB2, TCP1, AASDHPPT,
NOB1, STIP1, RIOK1, XRCC5, STIL, CAMK2N2, HAUS6, CEP55, USP1, TEX10, NUP133, POLR1F, PSAT1, HSPD1, RRN3, MATR3, SNRPB, DEPDC1, BZW2, RAD23B, RP11-573D15.1, TSN, FOXD4L1, MATCAP2, DBF4,
TXLNG, RCBTB1, SNRNP48, HNRNPA1, CAMSAP1, FBXO45, SF3B3, TBC1D30, NUDT21, INTS7, KNSTRN, KIF14, POLR1E, BAZ1B, KPNB1, TEDC2, DUSP9, JAG2, HACD3, ZMYND19, PLEKHG4, ERCC3, CHAF1A, POLR3G, DLX1,
NUP188, LRPPRC, PTPRU, ZNF48, TRIT1, SHMT2, NAT10, ARID3C, PTPN11, SMG8, GRSF1, NCAPH, CHEK1, MRM3, KCNJ11, TXNRD3, RPRD1A, ZIC2, XRN2, AC004381.6, TEAD4, TSSK5P, DHX30, USP10, EZH2,
DNA2, CCNE1, CEP85, ELAC2, FANCI, MTHFD1L, TTK, DBNDD1, NPM1, CDC25C, TASOR2, GART, PUS7, MIS18A, ZBTB39, ZNF280C, EFTUD2, LHB, CTB-60B18.10, NEK2, UNG, RCC2, ZNF770, AIF1L, NUP50
